# protein dimerization activity

Organism: Escherichia coli K-12
Source: Gene Ontology annotations
Aspect: molecular function
Further genes annotated only to more specific terms: 319
Evidence codes: IDA direct assay; IEA electronic annotation

The formation of a protein dimer, a macromolecular structure consists of two noncovalently associated identical or nonidentical subunits.

Genes annotated directly (1):
- pntA (pyridine nucleotide transhydrogenase subunit alpha): enables, IDA PMID:16083909

Genes annotated directly: enables, IEA (12):
- asd (aspartate-semialdehyde dehydrogenase)
- clpX (ATP-dependent Clp protease ATP-binding subunit ClpX)
- H-NS
- mntR (DNA-binding transcriptional dual regulator MntR)
- narQ (sensor histidine kinase NarQ)
- narX (sensor histidine kinase NarX)
- pdxB (erythronate-4-phosphate dehydrogenase)
- rpoA (RNA polymerase subunit alpha)
- stpA (DNA-binding transcriptional repressor StpA with RNA chaperone activity)
- uhpB (sensor histidine kinase UhpB)
- usg (putative semialdehyde dehydrogenase Usg)
- yjcS (linear primary-alkylsulfatase)

Identifier: GO:0046983
Parent terms: is a protein binding
Child terms with annotated genes: protein homodimerization activity (315); protein heterodimerization activity (6)
